Organism: Sus scrofa
Source: Gene Ontology annotations
Aspect: molecular function
Evidence codes: IBA biological aspect of ancestor; IEA electronic annotation

Genes annotated directly (1):
- ADPGK: enables, IEA; IBA

GO term: ADP-specific glucokinase activity
Catalysis of the reaction: ADP + D-glucose = AMP + D-glucose 6-phosphate.
Identifier: GO:0043843
Parent terms: is a kinase activity; is a phosphotransferase activity, alcohol group as acceptor
